Gene set: Chronic hyperglycemia impairment of neuron function
Species: Homo sapiens
Database: Harmonizome dataset WikiPathways Pathways 2024
Link: https://www.wikipathways.org/pathways/WP5283.html
Set type: pathway
Association: protein-pathway associations from curated pathways
Measurement: association by literature curation

Genes (46):
- PRKCB (protein kinase C beta)
- MMP12 (matrix metallopeptidase 12)
- MMP16 (matrix metallopeptidase 16)
- PRKCZ (protein kinase C zeta)
- PRKCH (protein kinase C eta)
- PRKCD (protein kinase C delta)
- MMP17 (matrix metallopeptidase 17)
- MMP24 (matrix metallopeptidase 24)
- C3 (complement C3)
- PRKCE (protein kinase C epsilon)
- SORD (sorbitol dehydrogenase)
- NOS2 (nitric oxide synthase 2)
- AGER (advanced glycosylation end-product specific receptor)
- MMP2 (matrix metallopeptidase 2)
- MMP3 (matrix metallopeptidase 3)
- MMP20 (matrix metallopeptidase 20)
- MMP21 (matrix metallopeptidase 21)
- MMP25 (matrix metallopeptidase 25)
- MMP15 (matrix metallopeptidase 15)
- SNAP25 (synaptosome associated protein 25)
- MMP27 (matrix metallopeptidase 27)
- MMP7 (matrix metallopeptidase 7)
- MMP14 (matrix metallopeptidase 14)
- SCN9A (sodium voltage-gated channel alpha subunit 9)
- MMP23B (matrix metallopeptidase 23B)
- BDNF (brain derived neurotrophic factor)
- MMP9 (matrix metallopeptidase 9)
- MMP10 (matrix metallopeptidase 10)
- SLC2A3 (solute carrier family 2 member 3)
- SCN10A (sodium voltage-gated channel alpha subunit 10)
- PRKCG (protein kinase C gamma)
- MMP19 (matrix metallopeptidase 19)
- TKTL1 (transketolase like 1)
- TRPA1 (transient receptor potential cation channel subfamily A member 1)
- MMP11 (matrix metallopeptidase 11)
- SLC2A1 (solute carrier family 2 member 1)
- PRKCA (protein kinase C alpha)
- SCN8A (sodium voltage-gated channel alpha subunit 8)
- MMP1 (matrix metallopeptidase 1)
- MMP13 (matrix metallopeptidase 13)
- PRKCI (protein kinase C iota)
- PRKD3 (protein kinase D3)
- PRKCQ (protein kinase C theta)
- TRPV1 (transient receptor potential cation channel subfamily V member 1)
- MMP28 (matrix metallopeptidase 28)
- MMP8 (matrix metallopeptidase 8)
